# L-proline catabolic process

Organism: Candida tropicalis MYA-3404
Source: Gene Ontology annotations
Aspect: biological process
Evidence codes: IEA electronic annotation

The chemical reactions and pathways resulting in the breakdown of L-proline.

Genes annotated directly (2):
- ARG83 (Arg83p): acts upstream of or within, IEA
- PUT1 (proline dehydrogenase): acts upstream of or within, IEA

Identifier: GO:0006562
Synonyms: proline breakdown; proline catabolism; proline degradation
Parent terms: is a L-proline metabolic process; is a amino acid catabolic process; is a proteinogenic amino acid catabolic process
